# renal system process

Organism: Homo sapiens
Source: Gene Ontology annotations
Aspect: biological process
Evidence codes: IBA biological aspect of ancestor; IDA direct assay; IEA electronic annotation; IMP mutant phenotype; ISS sequence or structural similarity

An organ system process carried out by any of the organs or tissues of the renal system. The renal system maintains fluid balance, and contributes to electrolyte balance, acid/base balance, and disposal of nitrogenous waste products. In humans, the renal system comprises a pair of kidneys, a pair of ureters, urinary bladder, urethra, sphincter muscle and associated blood vessels; in other species, the renal system may comprise related structures (e.g., nephrocytes and malpighian tubules in Drosophila).

Genes annotated directly (5):
- CLCN5 (Cl-/H+ antiporter 5): involved in, IMP PMID:8559248; IBA
- SLC4A5 (solute carrier family 4 member 5): involved in, IBA
- AGT (angiotensinogen): involved in, IDA PMID:21183621
- LGMN (legumain): involved in, ISS; IEA
- PRKRIP1 (PRKR interacting protein 1): involved in, IDA PMID:21183621

Further genes annotated to more specific terms (107):
CLDN16, MYO5B, PIEZO2, NPPB, STK39, NPR1, TBC1D8B, CHRNA7, TMEM63C, ADCY3, WFS1, PRKACA, SLC12A3, PTGER1, HBB, CHRNA3, INPP5K, IGHA1, AGTR1, NPHS2, GSN, PRKAR2A, SLC22A6, EDN1, ATP6V1B1,
HYAL2, IGKV3-20, IGHA2, HAS2, TRPV5, PRKAR2B, OXT, CD34, TACR1, CLDN19, ADCY6, JCHAIN, ADCY1, SLC5A2, CYP11B2, SLC22A12, ADCY8, KCNQ1, ADCY9, ADM, CLN3, GNAI2, ADM5, KCNMA1, PRKAR1B,
SULF2, ITGA3, CLCNKB, PRKAR1A, EDNRA, SLC5A4, CYP4A11, CHRNB2, MYO1E, AQP2, SLC15A2, AMN, MCAM, KLHL3, MAGED2, AQP6, CLCNKA, BTC, AKR1C3, ABCG2, WNK3, CHRNB4, NPR3, ADORA2A, KIRREL1,
PRKACG, HNF1A, XPNPEP3, AQP3, PCSK5, PPP3CA, WNK4, PTH1R, CLDN4, ADCY4, PRKACB, AVPR2, ADCY2, SGK1, OXSR1, CYP4F2, SLC6A18, GNAS, ATP6V0A4, AQP1, CYP4F12, AVP, PTH, SLC5A1, EDNRB,
ADCY7, ADM2, AQP4, NHERF1, SCN11A, SULF1, ADCY5

Identifier: GO:0003014
Synonyms: excretory system process
Parent terms: is a system process
Child terms with annotated genes: renal system process involved in regulation of systemic arterial blood pressure (5); renal water homeostasis (32); pressure natriuresis (3); renal sodium ion transport (13); renal water transport (6); regulation of urine volume (17); micturition (8); renal absorption (37); renal filtration (18); renal tubular secretion (10)
